Factor: TRIM28 (tripartite motif containing 28)
Organism: Homo sapiens
Source: GTRD 20.06 (part 4 of 10)
Method: at least one ChIP-seq meta-cluster of the factor in the promoter, -1000 to +100 bp from the transcription start site

Bound genes, continued:
LINC03065, PCDHGA8, LINC00113, TYW1B, ADCY6-DT, NALT1, CCDC83, PITX3, ZNF586, OTUD6A, TMEM220, RNU4-83P, TMEM186, AL353052.2, NXF3, LINGO1-AS2, AC137579.2, ENSG00000242992, C7orf25, HILPDA, RWDD1, KCNK13, ERICH6B, USP50, IGFBPL1,
LRRC51, LRRC8C-DT, THEM6, CD46P1, TYSND1, SPOPL, RAB19, INSIG2, PRRG4, UBE2Q2P13, LMLN, NDUFA5P3, PRRT1B, GARIN5A, SLC29A1, ENSG00000279650, TLK1, POC1A, ACBD4, ENSG00000264943, ENSG00000266933, RELL1, ANKHD1-EIF4EBP3, HS2ST1, CDH2,
CHD6, AL353708.1, NFKBIE, CCNE1, SULT6B1, ZNF605, MANEAL, AFG3L2, ENSG00000242736, ERO1B, MCL1, MRPS9, ATCAY, C1QB, RABGEF1, LINC02818, ENSG00000251593, FLVCR2, C1RL-AS1, ACTR3B, VWA3B, KANK2, FOXB1, S100A5, AC018653.1,
ENSG00000265008, MATN4, ARHGAP24, ANP32AP1, RORA, PLCB3, LINC01215, AL354919.1, AJUBA, SNORA74, MIR4322, LOC100419318, LHFPL1, AC078850.2, RNU6-1051P, MVP, TNFRSF10B-AS1, ENSG00000256843, GIPR, AC040977.1, RNU6-797P, ENSG00000228350, MMP7, AC133919.1, AC006058.3,
RPL5P24, CCDC183, H1-0, MYBBP1A, TNFRSF10B, RBMS1, AC073896.4, MTERF2, LINC00682, FAM13B, AC254629.1, ENSG00000265451, ZNF724, PSMD9, HNRNPM, ENSG00000269800, NUP37, FASTKD1, ENSG00000229511, ENSG00000255513, ENSG00000251015, SH3BGR, SUGT1, SEPSECS, EPHA4,
SDHB, UPF2, KCNS2, ADCYAP1, ENSG00000249333, ENSG00000239432, GPSM3, ANPEP, ENSG00000250115, RAP2B, CRYGS, ENSG00000256073, SHB, CLHC1, AL390066.1, AC108136.1, ENSG00000230330, EP400P1, AL355490.2, PCLAF, TADA2A, AC011466.1, ENSG00000218672, LINC02328, ENSG00000271727,
KLHL36, P4HTM, OTUD4, SLC9C2, ENSG00000234816, RHEB, BBS9, LOC100507562, PROC, ITGA11, LINC00662, LINC00661, DENND5B, ENSG00000254283, ACER3, ENSG00000274884, GPATCH2, UGT2B7, ENSG00000248903, HNRNPD, SKOR1-AS1, TCTN3, H3P33, RPLP0, ENSG00000258924,
ENSG00000279781, ENSG00000275001, SLCO4C1, PLPBP, S100A7A, ENSG00000221891, CRY1, LINC01115, RNA5SP498, ENSG00000271618, RNU6-450P, AL353152.1, ENSG00000269403, AC010320.1, ENSG00000261461, CBLL1-AS1, HAPLN4, ZNF428, ENSG00000250622, ENSG00000258657, ENSG00000280310, ZSCAN32, RARRES2P5, ENSG00000267278, TAB3P1,
AIF1, AC009955.3, COPS5, NOD2, RAB4A-AS1, PLIN3, HOXD10, AC020978.5, ENSG00000230715, ENSG00000271855, USP7-AS1, ENSG00000236355, TRAV41, ATRN, TRAJ49, KCNH2, ENSG00000228125, LOC100420981, ZNF574, ENSG00000216475, RNF4, OSMR, SCARB2, LITAF, ENSG00000283208,
TMEM201, AC009630.3, ENSG00000269693, IL23A, ENSG00000255014, RPL6P28, AC024267.6, AP003555.2, AC004156.1, DEPDC1B, ENSG00000233457, ATAD2B, MS4A14, LINC02249, MRPS30-DT, SLBP, DIAPH1, NUDT16L2P, ICAM1, SIGLEC6, RP9P, ENSG00000249360, ENSG00000256902, LDHAL6B, MYO1C,
SNORD115-31, REEP1, ORC5, PPIL4, TUBB4B, ENSG00000234680, MISFA, LPAR3, MREG, ARHGAP27, POLR3G, ELOC, ZNF444, XK, SNORD55, LOC100129607, PNRC1, IDH2, WWOX, RF02164, SKA3, ENSG00000253294, TUBB2B, ENSG00000251455, RPL32P27,
ADAMTS14, VPS13B, DUSP8, PRO1804, ENSG00000258887, TRBV27, PIWIL4-AS1, GALNT12, VN1R38P, LOXHD1, SEMA4F, TSPAN15, RHBDD2, CCDC15, ENSG00000271361, CRACR2A, YPEL3-DT, CRYZ, ENSG00000244717, PDZD7, SMAD3, ENSG00000269107, AC010201.1, ENSG00000258273, TPRN,
ESX1, MZB1, ATP8B4, ZNF672, LINC01275, ESYT3, SCFD2, NUDT19P4, ENSG00000237164, RAD51-AS1, RDH13, CD96, FGFR1, INTS10, PPP4R4, ENSG00000233270, GRB7, KCTD21-AS1, POFUT4, PDCD6IPP1, IGF2R, ENSG00000259164, MIR5685, PLS1, ENSG00000275908,
ENSG00000279161, CPED1, SH3GL3, GNB1-DT, CLDN14-AS1, AC013726.1, SHISA2, ARMC1, ITGB2-AS1, PPIAP68, CCDC92, AC001226.1, AC079949.2, DRG2, IGLV3-32, OPRK1, OSBPL8, ENSG00000258251, TFIP11, AP003031.1, SLC16A5, LRRC69, RNA5SP200, H3C5P, ENSG00000279446,
SRGAP3, BABAM1, LINC01558, MIR4729, PRPF40A, AC093916.1, NTSR1, ENSG00000259059, ENSG00000225530, DHX34, SDHA, TMSB15B, PSPC1, C16orf54, ENSG00000258080, AL137060.3, BLTP2, ENSG00000188850, SLC35B1, KRT10-AS1, PRRG1, RNA5SP44, C1QL4, SCRT2, SH3PXD2A,
TUBE1, SAP30L-AS1, TMEM129, ENSG00000248337, NUP210L, CALML4, RAD23B, ABI1, AL049612.1, RASGEF1B, RN7SL698P, IFT27, ENSG00000245552, ENSG00000260165, WDR37, XKR7, MAP3K9, ENSG00000254320, ENSG00000271173, ENSG00000281162, PRODHLP, ATXN8OS, DUSP4, EDEM1, AC006299.1,
ZNF234, CHD9NB, AC010735.2, ENSG00000233028, SERPINE1, ENSG00000267334, ANKRD18FP, NOS1, SART1, FBLN5, DDX59, EPHA1, EXPH5, AC105137.2, LOC124900562, ENSG00000238058, MIDEAS, PBRM1, PHAF1, LINC02172, DNTTIP2, AC010205.1, ZNF148, INSIG1, KAT5,
AL139246.5, HEXB, RFC1, SLC22A23, TRGV8, TXNRD3NB, KCNC3, LMF2, TMCO2, DIO2, SDHC, ITGB7, RNF24, DOCK3, NIPBL, MTR, ENSG00000279672, KCNQ2, LOC105372165, CMTM8, GREM2, RNA5S12, ENSG00000259784, ENSG00000259477, KCNS3,
DNAAF10, C6orf118, BBS4, BANP, DONSON, STOML2, PLAC9, ENSG00000227755, CDC42EP3, BRAT1, TMEM191A, LINC00850, BSX, ODAD2, ENSG00000177822, CHN2, BRPF1, PALD1, MAG, TIMM50, TESK2, AC099343.2, DUSP23, MIR6859-1, NIPAL2,
MRPS6, INTS12, ATP2B1-AS1, ENSG00000282278, CBX8, EIF4E1B, AC002368.1, DHX16, GLIS2, NR6A1, BEX1, CEP290, AC004801.5, RAB18, TRIM25, AGMO, CETN3-AS1, SLC25A19, PLK2, UROD, ZNF329, ENSG00000213644, AC073864.1, MIR567, FKTN-AS1,
AC113194.1, SNX29, ADAR, AC099329.1, TSLIG3C, UBQLN2, ADGRE5, ENSG00000172974, TOX-DT, MYCNOS, GTPBP6, PDE7B-AS1, FGD6, TMEM255B, RCBTB1, MBL1P, ENSG00000264538, COPG1, BORCS5, ENSG00000244619, WASHC2FP, MIR6719, UPK3B, FKBP15, SOX11,
AL133346.1, LDLRAD3, CREBRF, RPL30P9, PER2, FOXC1, ENSG00000205433, AC117473.1, WFDC21P, RIOX1, RXRA, MCRIP1, PEX11G, MFSD1, AC093904.1, NMRK1, USP43, AC108134.3, PIP4P2, MRPL37, AP005262.2, ABCA2, HSF2, FAIM2, RMDN1,
ENSG00000282988, AP005203.1, TUBA8, SHISA4, CYP2U1, ADAT2, ENSG00000249741, SUDS3, SELENOM, N4BP2L1, GRIN1, CHCHD5, L1CAM, AL022318.1, MIR339, LOC105375635, HERC1, POLI, KRT18P35, HOXA7, AL139193.1, BSPRY, SLC17A6, DOCK7, GTF3C5,
CEMIP, AKAP7, ULBP3, ENSG00000261067, DCTN6, RDUR, CUTA, DNAJA4, PSMC5, FRYL, PLK1, SAMD12, CDKN2D, ENSG00000216519, ENSG00000250103, HECW2-AS1, DHRS4L1, MIR3163, LOC100420930, RAD21, CCDC117, RNU2-51P, ENSG00000255432, AC079447.1, ENSG00000283233,
LOC100128052, CLASRP, MARCHF10-DT, VDAC1, AP2A1, AC005544.2, RNU6-841P, MIR4662B, RPL23, LINC01586, ENSG00000132832, AC016737.2, GHITM, ENSG00000237276, MAP3K10, KCMF1, TOMM5, LRP12, HTR1B, MPI, TBX5, ENSG00000277427, RPL39L, AC005696.1, MIR3189,
ENSG00000235214, ENSG00000258881, PTCH2, MSL3P1, ETFRF1, KGD4, LINC00964, ENSG00000215840, ENSG00000216307, BRINP2, CYP4F3, TTTY14, LINC02168, SHISA8, ETV5, DNAI3, BUB1B, C19orf53, MIR124-2, DAP-DT, PAEP, LOC102724511, ENSG00000255146, CEACAM19, H3C4,
ENSG00000275756, ENSG00000266302, RPS27AP19, GLRX3, HILPDA-AS1, SEL1L, ZNF652-AS1, ZNF644, OVCA2, KDR, EBF4, AC017083.1, SPINT1-AS1, MIR4778, LINC02288, NAA15, LSM4, CORO6, NT5C2, LINC01426, CTRB1, PACSIN3, ENSG00000237550, MLPH, RN7SL496P,
EIF1B, ADAMTSL2, WDR70P1, CAPN14, LINC02941, TRAV14DV4, TSTD2, ENSG00000270381, ENSG00000255563, MIR4641, ENSG00000260382, MTERF1, MARS1, AGPAT2, LOC105378073, OPRM1, SNHG5, ENSG00000227038, VXN, SMARCC2, YTHDF2, TPRKBP1, COL2A1, HOXC5, MAML1,
LPAR1, RPL15P20, LINC02863, ENSG00000279405, ENSG00000232063, SMU1, ENSG00000237008, NEU4, DMWD, CRB3P1, CD46, ENSG00000258689, HAPSTR1, BMP1, AC006483.2, ENSG00000176043, AC018755.1, HMOX1, LINC00472, MYBL2, AMBP, LINC02963, RNU6-42P, SPEN-AS1, ENSG00000283138,
ADPRHL1, CTR9, PDLIM3, ENSG00000261242, MSL1, GART, KIRREL3, CAND2, ACTG1P25, MT-TP, IL13, VSIG10L, DMKN, ENSG00000279725, ICE1, AL512310.9, TTC14, CDH24, SPIDR, NFIB-AS1, PPT1, NHERF2, ENSG00000229785, RIPOR1, ITPRID1,
ENSG00000259474, SCAP, AL606970.2, SLC30A9, ANO9, RPL19P14, AL023803.3, ENSG00000237639, PLXDC2, SNORD108, PCED1B, HDGFL2, AL117379.1, MNT, AC010271.2, NCK1-DT, AGGF1, AC063962.1, PLEKHA6, MIR7156, ENOX1, AC008897.2, HEPN1, HAO1, AL034548.1,
LINC02453, PELI3, ENSG00000270024, ENSG00000175730, AC120498.9, DSTNP3, TTC31, ENSG00000271698, MAPK7, CTTNBP2, FADS2, INAFM2, RBM7, AIF1L, ENSG00000235101, EME1, ENSG00000219529, AC007250.1, ACAP2, SLC6A16, APOLTP, NALCN-AS1, ENSG00000234575, AL662791.1, ENSG00000269547,
ZNF502, BHLHE23, LYRM9, PRR12, ENSG00000280717, CHEK1, ENSG00000271232, RPS20P23, CAND1, GPD2, CAMKV, SOX2-OT, MIR4725, SPMIP3P1, KCNA3, LACC1, ENSG00000172014, PRSS58, ENSG00000283201, ITGAX, RUVBL1, BLVRB, MRPL40, CGAS, CIRBP,
COMMD6, ENSG00000278531, CXCL3, NT5C3AP1, MDGA1, SOD2, AP001972.4, TCFL5, LINC01376, AC104506.1, LSM14B, CNPY1, USP14, LOC101928893, REPIN1, SLC17A3, VWCE, ENSG00000224614, RNF135, POLR1B, SPATA17-AS1, ANKRD23, RNA5SP19, RAB5IF, TMA7,
ENSG00000266969, PCBP2, LINC02377, ENSG00000280188, RBM12B, ENSG00000254479, IBTK, C12orf60, ACSL5, SNORD115-41, MARVELD2, ANP32A, ENSG00000228938, PRPF39, UGT8, ELOA-AS1, AL365203.2, ZNF664, CXCR6, KRT18P32, DNASE1, PCK2, MAF, LINC01856, AC010547.2,
ENSG00000224172, ENSG00000270837, GABRD, POLR3K, SYPL1, ART5, RPS20P17, LOC101928565, LOC124900375, OR6C1, ENSG00000248925, XXYLT1, ANKRD13D, PNMA1, AC108482.1, RNU4-1, TOMM70, PCF11, KCNQ1OT1, ENSG00000242073, PDK1, MNMIP1, ACADL, PTTG1, ENSG00000268148,
MICALL2, SPOP, APOLD1, GPRASP2, NAA35, LOC101927702, ZNF473-AS1, LRMDA, ENSG00000225779, ENSG00000253242, LOC100128059, ENSG00000258592, SIX1, MUC6, GJD2-DT, MT-TR, HSD17B4, LOC112267992, STRA6, CERS2, AC113189.1, PTEN, SUGP1, MIR548P, TF,
ZNF716, MIR4713HG, ZKSCAN1, ENSG00000278962, LOC101060067, JOSD2, SUPT16H, DDO, ZNF407, ZNF3, ENSG00000250731, RPS12, GNAS, ENSG00000283528, ENSG00000271474, TMEM64, RN7SL680P, CA10, IRF6, ANKRD11, CFAP161, ATOH8, UBA7, C1orf53, ENSG00000275645,
ENSG00000256632, AL355076.2, LINC01770, USP46-DT, ZMAT3, DNAAF4-CCPG1, ABCA8, MAGT1, TRBV2, DMGDH, AC023813.3, PLET1, ENSG00000203462, WDR53, ZNF717, IMMT, CRTC1, UBTD2, ENSG00000224786, RPL32P23, TRIM2, ACY3, SENP7, ENSG00000236168, NPW,
NAGA, CYB5B, GPX7, PPP1R26, GBA1, ENSG00000232229, ADK, ENSG00000230593, NAE1, ADPGK, SMOX, AFF1, RABEP2, ENSG00000263017, LOC100996660, ZNF512B, UQCR10, LETM2, LIPT1, ENSG00000215146, VSTM2A, PXDNL, SNORD2, TRMT1L, MIR124-1HG,
CCDC162P, LOC101928335, NBPF19, TUBA1B, N4BP2, ADAM33, POLR2E, ENSG00000264589, INSRR, CSPG4P13, ENSG00000259595, ALAD, MIR548AM, COA1, CCDC169-SOHLH2, RNU4-60P, HEATR4, KRABD4, TAS2R12P, TASOR2, ENSG00000273270, TRIP4, LOC124900916, ENSG00000214041, MIR26B,
ENSG00000279956, LPIN3, ENSG00000100101, PNMA5, ENSG00000228613, FOXD1, ENSG00000253480, AC096711.2, ENSG00000250913, DPP6, ZBTB11, RASA2, NCALD, AC145207.7, MBNL3, RPS15P8, SLC7A8, AL645941.1, ENSG00000267162, MIR194-1, ZNF25, PAFAH1B2, BARHL1, GGCX, RNF41,
LINC01625, RBM22, MATCAP2, GPR89P, PCID2, RNFT2, MXI1, AP2B1, ZSWIM9, TIMMDC1, LINC00870, NGEF, SNRPD2, CEP55, ZCCHC9, MCPH1, NRROS, AL118522.1, ENSG00000261197, FRMD4B, PUM1, AC026202.2, AL008636.1, SLC25A13, TOR1A,
CADM1, STAT5A, CPT1C, CCDC171, KIF21A, FHIP1B, UTS2B, ZNF780B, MZT2B, BNC2, ENSG00000233247, BRD7P5, PROK2, ENSG00000231162, ZNF793-AS1, RNY3P11, GEMIN4, NKX3-2, XRCC6, AKT2, ENSG00000236540, CLCN2, MIR3681HG, ENSG00000250238, EMBP1,
ZNF608, ENSG00000237705, NKD2, LOC101927609, ENSG00000259350, SCUBE3, C9orf85, CHP1, NBEAL1, ENSG00000280186, ZDHHC12, SMARCB1, VEPH1, ZC3H10, COL25A1, AC100778.2, RAB33B-AS1, MIR17HG, CHTF18, DGAT2, RN7SL751P, MT-TL1, RSRC2, KANSL2, ENSG00000266445,
EIF4B, CEMIP2, RPN2, NEMP2-DT, VPS51P10, MRNIP, VRK3, ENSG00000277502, FOSL2-AS1, BAX, RNU6-1039P, PRKAR1B-AS1, ARFGEF3, FAM157A, ADGRG3, RHOBTB1, ENSG00000265574, PHYHIPL, RBM39, PLEKHB1, AC135048.2, OBI1-AS1, ENSG00000275871, PPP6R1, CCDC157,
PIGP, SLC4A1AP, TFAP2E-AS1, ZNF621, CLNK, MRPL42P6, RN7SKP188, FAM24B, AC096920.1, USP9X, REEP5, RN7SL364P, LOC102724849, ENSG00000264813, ATP6AP2, AC021016.3, IWS1, LRRC2, DARS1, ENSG00000258507, HOTAIRM1, IL1RAP, MAPKAPK5, USF3, ENSG00000283263,
MIR4292, SLC9B2, SLC25A23, AC008149.1, STARD3, COL6A2, SRRM3, HOXB7, COL22A1, LNPEP, ZIC1, OSBPL10, SYNGAP1, AC064836.3, SRBD1, ST6GALNAC1, LINC02167, ZNF785, NUMA1-AS1, AL358472.4, HES4, RND2, POLE, TM7SF2, ARL8BP1,
TEX38, ENSG00000283065, ENSG00000270299, PREB, ZNF700, ZBED1, NCBP2, NCOA4, POU2F2, GSTK1, CNIH4, PRKCD, UBE2J2, EXOSC7, ENSG00000250016, CAMK2N1, GLIS3, APOOL, AC009955.4, AL392172.1, MTARC1, HAVCR2, WDR74, RNU7-60P, LOC100506474,
TTC14-DT, ELFN1-AS1, AC008543.5, LINC00163, HTATSF1, ZFP90, BAIAP2-DT, ENSG00000249189, PNMA8A, POP7, AKAP5, ENSG00000267477, ZDHHC8BP, RASSF5, LINC01204, KBTBD7, INKA2, SPAG5, ZNF286B, PROM2, ENSG00000234556, ACVR1C, AC020558.1, RPL15, SNORD101,
AL356859.1, ENSG00000255497, ZNF8-DT, ENSG00000249599, GATM, RBMS2, BRD3, GRAMD1A, MTCO3P2, NSUN3, MIR4716, COA6-AS1, ANKZF1, LINC02139, PRDM10-DT, PCNP, TRAV9-2, HEXA-AS1, HSPBAP1, ENSG00000245910, EAF2, CEBPA-DT, TPD52, AC026954.3, FGD5-AS1,
H2AZ2, LOC400622, A2M-AS1, PRR29-AS1, PIGT, AC022196.1, ENSG00000238132, MTND3P8, HLTF, SNX19, ENSG00000241572, RNF40, PPWD1, SON, FXYD3, ENSG00000278040, GLI2, SPIN2B, LINC01692, TBPL1, ZHX1-C8orf76, RNASE4, H1-8, SNORD116-12, AL031674.1,
NTMT1, SDHAF1, ENSG00000225194, CBLL1, AL049597.2, PITX2, ZNF114, ENSG00000275468, AL136141.1, AC103702.1, MAGEA10, AC009403.2, LETMD1, LINC01336, CCNB3, CPSF3, NFE2L1, LARGE1, RNA5SP96, PELO, CEP57, DKC1, NR2E1, CCP110, BATF2,
BCLAF1, DPYSL4, AC064801.1, ZSWIM4, ENSG00000258359, EIF5A2, TREM1, RETREG1, THY1, RNU6-1218P, CTNNB1, IFT74-AS1, LINC01144, SNRPG, ENSG00000256164, DRD3, LRIG2-DT, CPLANE2, RAD51D, H2BC11, ENSG00000267581, NSL1, TOMM40P4, MTFR1L, PCDHB4,
ARMH1, SMG1P5, SHMT2, CICP12, PLEKHA4, AL096828.1, C3AR1, RAD23A, ENSG00000266959, MT-TV, JOSD1, ENPP2, RRP9, MRPS30, ENSG00000267046, SMIM19, MIR369, ADAMTS16, GJC1, CT45A10, HAP1, PTPN6, PODXL, ENSG00000257221, ENSG00000253535,
ENSG00000255568, ENSG00000271340, GABRG3, ENSG00000258290, ENSG00000260889, ENSG00000270598, BTBD10, EFS, ANKRD20A5P, C10orf53, FBXL7, ENSG00000272647, SNORA16A, SLAMF1, AC119396.1, ATP5PD, LEMD1, GBE1, AC091180.5, PNMA3, RNA5SP505, POLQ, STX11, FDX1, LINC00626,
ACSL4, UGGT1, CATSPER2P2, RN7SL36P, IMPDH1, ISOC2, ENSG00000249829, CLDN23, SEC22C, MT-ND3, ENSG00000227505, KREMEN2, SRPRA, HMGB1P50, SNX33, AC079226.2, ENSG00000233203, PSMD8, DHX15, SORCS3, RCAN2, AC087289.2, PARPBP, BOLA3, ENSG00000224448,
HAL, CCDC125, LINC01780, KRABD2, ENSG00000162685, SUZ12, EPHX3, ZNF888, COX18, PALMD, RN7SL144P, RAPGEF5, AL583852.1, CUX2, PIGZ, CYP20A1, AL138916.1, GLIPR2, PDE1A, PDHB, LINC02823, ADGRL2, ENSG00000225510, ZNF841, GPCPD1,
CCDC140, MCU, LINC01778, CHTF8, GPSM2, PHACTR2, CAP2, AL611929.1, ENSG00000279711, PDE4A, AC091917.2, AL513477.2, YTHDF3, ATP2B1, ABITRAM, ZNF503-AS1, CACUL1, SYN2, NOXO1, ENSG00000244119, KRT89P, MIR1915HG, PMM1, ZNF786, PRSS56,
ASIC4, FCHSD2, AC011815.1, APPBP2, ZNF92, PRKD3-DT, RAP2A, ISM2, L3HYPDH, ENSG00000275437, FBXL19-AS1, COX8CP1, DNAJC27, AL049870.3, AL356414.1, GRID1, ENSG00000150526, TYW3, TMEM267, SLC17A7, CCNL1, FOXF2, CXCL5, MIR4279, FAHD2A,
COX17, STAP1, ARMCX3, KIF25, JADE3, AC118758.3, PRDM2, DESI1, TRIM6, ZNF146, GATC, ZNF385D, USH1C, AP005901.2, TACC2, CBR3, ENSG00000257433, TMEM115, ACAD10, RNA5SP329, ADI1, PFDN2, ENSG00000255864, ENSG00000279840, ENSG00000258595,
CDH6, SNX14, ACER1, RNY4, ZMIZ1, ENSG00000228340, ABHD18, ZNF397, LINC01399, TMEM74B, SSRP1, DYRK1A, LRRC1, TCP1P3, ENSG00000141858, TEX10, AGT, TPTE2P7, ACYP2, UBAC2, CEP83, RPS11, WDR91, STIM2-AS1, RN7SL382P,
PCP4, CDC123, ENSG00000251685, ATP8B2, ZNF778, ENSG00000279641, COMMD7, FTH1P6, SLC15A2, ENSG00000252850, NUDT3, ENSG00000280148, CCDC120, HOPX, MAP2K4, MAP1A, RNU6-542P, FRMD4A, KLHL42, ENSG00000251309, SFTPA2, LINC01395, MAPK6, CSRNP1, AC090948.1,
SNORA74C-1, OTULINL, SH3KBP1, JPH3, SH3BP1, ENSG00000235964, MIR1-1HG, PLP2, ENSG00000248682, AC118754.2, AC026471.4, LOC124905134, PSMD2, RPS2P50, ENSG00000250321, ZMYND12, SOCS5P5, LY6H, HNRNPF, AC113331.1, URAHP, AC091563.1, RRP1B, ZNF414, CNTN5,
ENSG00000267265, N4BP3, ACSBG2, C1orf21, PRRC2A, ENSG00000248127, HCG18, NIPSNAP3B, SPATA12, ENSG00000283352, RNA5SP89, RSPH3, PSME3IP1, AC133552.5, ARHGEF26-AS1, SNIP1, AC113133.1, AL035404.2, RNF182, B4GALT3, CEP72, RSRC1, ZFP3, COPZ2, LOC100419046,
PRKCZ-AS1, PITPNM1, GEMIN6, ENSG00000273432, PDCD2P1, SACS, IRF1, LRRC75A, YAP1P1, METTL8, YIPF3, APOBEC3D, ENSG00000235888, AL133167.1, CASP7, TRAV17, ENSG00000249372, MIR3661, SERPINA3, AL022341.2, CRIM1, PIK3R1, BICDL1, ENSG00000261239, CFAP52,
FKTN, CILK1, MIR210HG, MTERF3, LINC02762, ENSG00000215440, TMEM184C, PTGES2-DT, ENSG00000224829, FHL3, OR9A1P, TMCO4, STRN4, RNGTT, CA2, NIPAL4, RGMA, TMEM65, TBPL2, SNRPD1, AP001619.1, MT-ND5, AC010261.1, RSAD2, ATP11C,
RNF213-AS1, AC022916.1, STYXL1, CLDN6, MAB21L3, NCAPG, FRMD5, FAM174A-DT, PALS1, CNDP1, ENSG00000228897, AQP7B, AC133919.2, APPL1, ORMDL1, LINC01783, AC010982.1, CYCS, GNAO1, CCDC110, EFNB3, IRF2, TMEM161A, AF186192.3, ENSG00000258563,
H4C2, CARM1, GMPS, ZNF276, MIDEAS-AS1, FLACC1, ZNF37BP, CFAP97, RBM26, LIN28B-AS1, ENSG00000230571, ENSG00000229520, SOCS3-DT, ENSG00000261471, NRIP1, ENSG00000227262, AC008608.2, NAXE, H3-3B, SYS1-DBNDD2, ENSG00000273571, LINC02722, ZNF965P, MIR5087, ZNF619,
CCDC18, AC069234.1, APOBEC3C, C3orf86P, PDP1, ENSG00000273151, CCDC14, NCK1, TASP1, ENSG00000279495, ENSG00000244239, SMAD6, ENSG00000232098, FBXO6, FZD7, KALRN, CYP26A1, ATP7B, YLPM1, DNM1P17, PVRIG, PHB2, SOX9-AS1, STEAP2-AS1, DBP,
CPAMD8, C2orf42, NCAPG2, PCDHB3, MIR8082, ENSG00000224086, MAGI1, FAM25EP, ACOXL, ACTB, AC005540.1, GS1-24F4.2, MIR1244-3, RAB11FIP3, MIR4757, ENSG00000276087, HSP90B3P, CEP20, ANKRD17-DT, F8A1, SLC16A10, GNA11, AGO3, ENSG00000214269, AC132872.1,
MIR6781, CYB5R3, HYCC2, RC3H1, AASS, ARSA, AL049748.1, TNPO1, SH3GL2, ENSG00000241228, SNX10, ENSG00000254854, SPOCK3, MRPS21, ENSG00000277469, FXYD6, HDAC10, F12, ENSG00000283393, UEVLD, CD2BP2, RTP4, UBE2E2-DT, ATF7IP, ENSG00000225832,
ITPA, RPP38-DT, SNHG32, SFMBT2, AC016722.1, CFAP44, H2BP1, Z82244.2, AC010907.1, THAP9, TCP1, CPT2, FZD4, GNG12-AS1, AHCYL2, B4GAT1-DT, ANKRD33, RNF128, ANKMY1, TPRA1, HSD17B11, PGR, KRT86, LRR1, ENSG00000260173,
AVPR1B-DT, C1QL1, TBC1D20, WBP2NL, HM13-IT1, ENSG00000280152, OBSCN, RPS3AP18, BIN3, RAET1E, LAYN, ENSG00000272104, LINC03033, PDCL2, PLD5, PCNA, ISYNA1, ENSG00000234709, ENSG00000269546, NT5C1A, GFRA3, PRR14L, RBBP5, AL596087.3, ACSBG1,
ANKRD37, GNG5B, AC073333.1, PSMD1, AC099508.1, AC114803.1, MIR6881, ENSG00000279014, MPRIP, SLC5A3, DENND4A, AL645924.1, RNASEH1, FSIP2, B3GALT5, AGBL4-AS1, PRKCI, ENSG00000255518, DTWD1, ENSG00000220483, TPRG1LP1, LOC100288097, AC009086.2, GPR162, ENSG00000229498,
ENSG00000271028, PIGS, ENSG00000222974, MIR4674, GDF15, ATP5PDP1, TBC1D5, SPG21, DNAI4, GOT2, ENSG00000276805, MET, SLC25A28, PRMT1, DHRS2, THADA, PLEK, MIR23A, NUDT14, ZNF202, SRFBP1, CEP164, ENSG00000259317, PSMD13, CAMK2D,
PRKAA2, TMED9, AP3D1, FHAD1, ITGA9-AS1, OVOL2, AC084018.1, DYNLT2B, MIR606, ENSG00000237438, ENSG00000231550, AL157400.3, LY6K, SLC38A2-AS1, SSB, PIN1, HIBCH, AC006305.1, AL513190.1, LOC124904701, AC092675.2, RNU6-103P, OLA1P2, SLC28A3, ARHGAP32,
COMMD1, NFATC1, CXADR, TMEM51-AS1, LINC01465, ZNF528-AS1, AC007787.1, ENSG00000226549, SLC22A8, USB1, COPS2, ENSG00000259424, AC009970.1, LHX6, MMS22L, SESTD1, LMTK1, RPL23AP66, SLFN12, NOL4L-DT, ENSG00000270257, TLE4, ENSG00000281348, AIFM2, RPL24,
ENSG00000261431, SLC52A3, C1QA, PGBD3P4, ENSG00000280347, SRSF3, INPP5F, ENSG00000279785, BROX, TRBV5-1, ACRBP, CUL4A, IDI2-AS1, SCLT1, IPO9, ATG4D, MOCS3, ATP13A2, MEST, AC016588.2, SMARCA2, ENSG00000280429, CHRDL1, FLJ38576, ENO4,
ITPRIPL2, NDUFS5, PAQR4, CFAP65, LINC02730, ATXN7L1, SLC26A10P, TCTA, ZNF547, EPN1, RESP18, MIR7151, ENSG00000271443, NUPR1, SLC35E4, TRPC4, RPL11, ENSG00000235352, ENSG00000279930, RN7SKP116, Z98752.4, EP300-AS1, CTBS, MIR487B, ENSG00000268660,
GSKIP, LINC00385, DBI, AC008115.4, ENSG00000273724, EML1, PAQR8, RNA5-8SP5, ENSG00000251235, TRIM16L, ENSG00000230021, ENSG00000242737, SPG11, FUBP1, PCDHGB6, CD59, TRPV4, IQSEC1, SEC11A, CEP295, MIR6858, RIGI, ATP2C1, LOC124906382, ENSG00000258754,
TAF5, AC021491.1, LINC02471, LINC02348, GULP1, AC018552.3, AZIN2, LOC105371899, MED12, ENSG00000279799, AC104521.1, UBE2R2, GPR146, LINC01968, FARP2, ELF4, ZBTB18, GRIN2A, NFIX, STRN, MAP2K2, ENSG00000236617, DNMT1, DAGLB, RGS19,
CEP170B, ENSG00000262587, RNU6-681P, AC069213.1, AC005288.1, PRC1-AS1, OR51A2, ENSG00000223476, HOXA10, ENSG00000278694, HARS1, HNRNPLL, SNPH, PSAT1, TSPOAP1, TRAF3IP2, OGFRL1, ENSG00000249238, RNU7-57P, COMMD10, ZNF850, GABRR1, CFAP276, PIGQ, ENSG00000274562,
ZNF890P, RPS10-NUDT3, PGAP3, ENSG00000280334, CHML, DZIP1L, UBASH3B, AC244453.3, B3GNT5, AL590787.1, HOXB2, CCDC90B, LOC105372969, MIR4257, LOC102724087, TBC1D8, TNNI3, LECT2, UBE2N, ARAP2, ENSG00000272772, AL035409.1, AC022144.1, TMEM25, SLC25A51P4,
ENSG00000258256, BRD7P2, BID, MGAT4A, ENSG00000226425, PAIP2, RAP1GAP, LINC01322, SNORA7A, ZNF253, DUSP16, ENSG00000256407, RANBP1, CD84, AC135012.1, AP003068.1, AC092336.1, ENSG00000238164, CDR2-DT, RBSN, TCF7L1-IT1, DBN1, C17orf113, PTGES3P4, NUMA1,
TCP11X3P, SRSF6, CRISPLD2, PRMT8, SCAPER, ENSG00000230570, RITA1, MAF1, ROBO1, ZNF285, AC015912.1, MIR4470, FBXL12, SMARCC1, AL713866.1, ENSG00000240959, ENSG00000235937, FLJ20712, SLC34A3, CHRD, RNU7-27P, SYNE2, KRTAP12-1, ENSG00000270614, ANTXR1,
ENSG00000267370, ENSG00000265313, ROPN1L, LINC02901, ENSG00000268669, ENSG00000225259, TIMM44, ENSG00000254483, AC104187.1, NEURL3, TRIM23, KIAA1328P1, RNU6-413P, GPS1, BAIAP2L1, RNF149, YWHAQ, ZNF350-AS1, THOC5, ENSG00000268804, SLC35G3, C6orf89, ENSG00000272931, SLC33A1, VAT1L,
FSIP1, SECISBP2L, RCC1L, ZFP91P1, ENSG00000280303, ENSG00000226419, ENSG00000281273, AL583722.1, SLC8A3, MPLKIP, JAK3, LINC02458, C5orf47, ENSG00000215873, RBPMS-AS1, PROCR, HLA-DPB1, MRPL41, TMEM183AP2, LTBP3, GCDH, SUSD4, EEF1AKMT3, FAM27C, C9,
PMEPA1, CNIH3-AS2, NONO, AC145124.1, MRPL13, CNOT12, AIPL1, CFAP20DC-AS1, SFTA3, VEZF1, PPP2R2A, AL807740.1, ADCY1, FMN1, MIR4256, AC100861.2, RFK, PIK3R2, ENSG00000243915, ENSG00000233656, IGLV6-57, RNFT1-DT, DAPK2, SLC46A2, AC022201.2,
PYGO1, LINC01140, AC018761.2, GTF2H5, ARL6IP1, LIAT1, HSD17B10, MIR3186, PTPN23-DT, CCDC179, ENSG00000246250, PNKP, LINC00636, ZFC3H1, ENSG00000272524, AC005225.2, SWI5, HSPA1L, ENSG00000224647, RASD2, CCDC88B, MIR7-3HG, MIR4497, LINC00667, MIR187,
OSGEPL1-AS1, ENSG00000268105, PADI1, LOC107984643, EEF1A1, TMEM191C, SYNE3-AS1, CROCC, EIF3M, NUDT22, SNORD19, ENSG00000231564, ORC1, NUP35, POU3F3, RBM14, GCSIR, OR7E14P, TXN, VIRMA-DT, B3GALT5-AS1, RAB17-DT, CACNA1H, ENSG00000243300, CERCAM,
MIMS1, SLC40A1, C8orf48, TMEM121, SMIM2-AS1, ENSG00000236504, ABHD5, ENSG00000251569, AC233702.9, AL583722.3, WDR64, ADAMTS16-DT, ELAPOR1, DNASE1L3, ENSG00000237978, GFOD1, MIR519B, MTHFD1, ENSG00000251108, RPS16, CD200R1L, VPS37B, ENSG00000283411, PDCD10, CZIB-DT,
B3GNT4, FKBP5, YEATS2, AL353747.2, ENSG00000225365, WDR76, SNHG1, CDH1, ENSG00000267227, MIR3165, TPTE2-AS1, PLXNA2, OSER1, LINC02649, ZNF236-DT, DMRT1, AC012564.1, ABCA17P, MBD5, SBNO1, PIK3IP1, INTS3, SCRT1, KRTAP10-5, ENSG00000260874,
SIRPB3P, HEATR1, ZKSCAN5, SPAG7, SHANK2, ENSG00000238279, PPP2R1B, SLEAR, PRRT3-AS1, UCP2, AC090948.2, RANBP10, CDCA4P1, FIRRE, DSG2, ENSG00000250508, GLCCI1, RPL36AP20, EP300, GLDN, MIR3934, METTL21A, CDK5RAP2, TAP1, FNDC10,
ENSG00000251396, EMC1-AS1, ANO2, ZFP28-DT, CSK, AC022929.2, ORC4, BDH2, TOR1AIP2, SHOC2, AC004854.2, ZFY, GAS6, TMEM230, COQ3, LRRN1, PRKCZ-DT, POLR1C, C11orf71, SPEF1, DFFB, GPR85, ELFN2, PCNT, UBE2Z,
SERINC1, OR4K1, GSDME, AL132642.1, AC112198.3, RDH10, RPS2P20, CCT6P1, C21orf91, FAM181A-AS1, ENSG00000237004, ENSG00000279444, NYAP2, MIR4530, WDR72, RBM28, GMPPB, SH2D4B, ENSG00000236939, CLK2, PPP1R42, ENSG00000250968, SLC4A8, DTX1, RIPOR3,
GPR101, ENSG00000213620, NME1P1, ENSG00000248752, CNTLN, AP003071.3, ENSG00000226200, MIR5708, ZNF345, AL365295.1, AURKBP1, ACSS3, HEATR5A, CCDC80, PGC, ALG1L9P, PPP1R2B, ZNF799, FCRLA, ZBTB48, ENSG00000273484, LPP, AC008764.6, FGF14-IT1, SLC1A6,
NCMAP, PRRT4, ME1, ACSM2A, DMAP1, PSME4, LOC112268136, AL022313.2, MIR99AHG, ENSG00000270149, LYLDT1, PRDM16, ENSG00000224007, PROM1, LINC01551, GNRHR2, LSR, ZNF432, OBSCN-AS1, CRACR2B, APAF1, MKNK2, GOLGA8B, ENSG00000272865, SPATS1,
TANGO2, RCC2P4, ENSG00000224063, TTC7B, AC011747.2, MTCO3P38, LINC02642, LINC00477, LCOR, ETV6, SEMA3C, SNORA70G, AC103769.1, APRT, LOC100420089, H2AC6, CAPN7, CLPSL2, RPL7P23, DPF1, ENSG00000231208, HOXA5, SH3BGRL2, PDIA2, ENSG00000259054,
FOXO3, AC103808.3, C1orf220, ZNF513, AC092447.8, COL4A4, AL163953.1, MEGF11, OPCML, ZNF691-DT, MTUS1, RNU6-1213P, ENSG00000144785, POLE4, TRBJ2-6, LOC105372480, CCNA2, ENSG00000233827, LOC100128362, TRAPPC12, ENSG00000273904, SEMA3G, MBNL1, SKP2, AKNAD1,
JUNB, PCBP1-AS1, AC009779.5, LOC105377261, INCENP, AL121839.2, ENSG00000267778, VMA22, DNAJC30, PSG7, CCDC136, ENSG00000226944, AC079949.1, OTOP1P1, LINC00867, LOC124900637, ENSG00000280142, NSG1, FBXO34, LOC101926907, CCNB2, ENSG00000213120, CIPC, MIR1228, ENSG00000267261,
TEAD3, H2BC10, DNAL1, SYCP2L, AC009053.2, ABCD3, ENSG00000253697, AP001189.5, RNU6-883P, THAP11, ZNF326, ENSG00000280156, ZNF324B, CCNQ, SIGIRR, KCTD13, ENSG00000263307, U2AF1L4, RPL8P5, HHIP, AC008655.2, IL20, ENSG00000280403, LY6G5C, ENSG00000253320,
RILPL2, AC009093.4, PUS3, GUCY2D, DLGAP3, LOC105371597, LOC124904242, ENSG00000259319, TRIM28, GABRA2, ENSG00000273189, ZNF252P-AS1, ENSG00000234043, FRAT2, GORAB, RAD51AP1, PYY2, LACTB2, XPA, RNA5SP242, ENSG00000215909, ENSG00000151067, RNU6ATAC11P, RN7SL14P, TRIM13,
DBR1, DOK4, AC005609.2, ENKUR, ENSG00000206549, PRAM1, SLC8A2, CYTH2, BRINP3, RUNX3, FHIP2A, AC005244.2, APP-DT, ELL2, ENSG00000122043, TUBGCP4, SLU7, BLMH, CPLX3, GTF2IRD1P1, AC006027.1, AC012508.1, C1orf105, CRTC2, ELN,
TMED1, G3BP1, NUSAP1, BNIP3P25, RN7SL288P, RPL27, KRTAP12-2, ATXN7L3, CHTOP, RPL36, ZSCAN2, PSMA3-AS1, ENSG00000250939, SGMS2, EMC10, DRC5, ATPSCKMT, RMDN3, GCN1, COL4A2, COPB2, ALG3, MTCYBP28, LINC00467, RN7SKP114,
RBM46, GRPEL1, LINC02899, AC095057.2, P2RX5-TAX1BP3, NR2F1, NCKAP5L, ELMO1, ACAD9, RPS7, NANS, NBPF15, ZHX1, ENSG00000275033, SPDYC, TMEM71, USP24, ENSG00000253390, INCA1, SH2D6, ENSG00000213453, AC009118.2, SACK1A, MICAL3, MUC4,
METTL17, AC090983.1, OTUD5, SDHAF3, AURKA, LAMC1, ITGB1, LMTK3, MRPL44, PPP1R1A, DRC4, MIR5702, CAV1, ENSG00000274934, PRRG2, HSPA5, UQCRQ, ENSG00000244009, ENSG00000272446, AC100778.3, NAGS, SALL1, FENDRR, NUTM2B-AS1, GNG10,
SPOCK2, ENSG00000277511, ZNF702P, DGKZ, ECHDC1, RECQL4, FOXF1, DGKE, ENSG00000234518, WDR27, PAM, CYP2S1, AC093249.2, CRLS1, ID2, LTBP4, TUBB6, ENSG00000231978, ENSG00000259045, PXN-AS1, CHD9, BRK1, PARP16, AL137024.1, AC055811.3,
AL161772.1, RN7SL123P, SNX21, NAP1L1, RNU6-1, P2RY14, ENSG00000235386, ENSG00000215326, ZDHHC9, ANKRD34C-AS1, AC023137.1, MPZ, RUSF1-DT, LOC283299, RNU6-822P, LINC01300, AP005329.3, AP001099.1, SULT1C2, MIR150, SLA2, SLC7A5, ENSG00000270228, ENSG00000218180, CCDC97,
LY75-CD302, ENSG00000279663, SPATA32, DDB1, H2BW2, MAPK6-DT, ENSG00000268361, ENSG00000249947, EIF2S1, ETS2, SHISA6, NR0B2, LAPTM4B, AP000894.3, GATA6, PGRMC2, LINC02268, ENSG00000255663, ENSG00000263107, PROX1, LOC102546299, DUT, ENSG00000224723, ZNF767P, FEM1A,
SMCO4, RRP36, QRSL1P2, SLC25A15, ENSG00000225336, LINC00612, MIR1289-1, ENSG00000253454, NPC1L1, ENSG00000213434, FDPS, ACOX3, AC100775.1, ZNF721, RNF139, ROBO2, KRAS, TMEM150C, AC124312.4, HLA-E, EN1, TPX2, LINC00589, TMEM50B, CSNK1G3
